# abnormality of the ulna

Organism: Homo sapiens
Source: Harmonizome dataset HPO Gene-Disease Associations
Set type: phenotype
Association: gene-phenotype associations by mapping disease genes to disease phenotypes
Measurement: association by data aggregation

An abnormality of the ulna bone of the forearm. (Human Phenotype Ontology, HP_0002997)

Genes (103):
RIT1, B4GALT7, CCDC8, MAP2K2, CANT1, MMP13, SALL4, RAB3GAP2, BCOR, RECQL4, TWIST1, DLX3, BHLHA9, FLNB, FANCG, B2M, ZBTB16, FANCM, CHST3, PCNT, RAF1, SCARF2, FANCF, RAD21, LRP4,
BRCA2, FANCE, POR, PIEZO2, TBX3, PITX1, RPL26, HOXD13, JAG1, TBX22, WNT7A, TBL2, AGA, SHOX, PALB2, A2ML1, OBSL1, LIMK1, EXT1, KAT6B, FGFR3, SLX4, NRAS, MASP1, CUL7,
ESCO2, GTF2IRD1, NIPBL, HDAC8, FGFR2, FANCB, DHODH, FANCD2, SMC3, FANCC, RAD51C, COL2A1, TGFB1, RBM8A, DYNC2H1, SETBP1, EXT2, COLEC11, PDE4D, IHH, MMP9, B3GAT3, HOXA11, GDF5, TBX5,
MAP2K1, SEMA3E, BRIP1, PIGT, FANCL, FANCA, FANCI, SMC1A, RFC2, ELN, CLIP2, BRAF, SOS1, BMPR1B, BAZ1B, CHD7, LMBR1, SF3B4, FGF10, PRKAR1A, XYLT1, ERCC4, GTF2I, CHSY1, PTPN11,
COL11A1, KRAS, FLNA

Link: http://compbio.charite.de/hpoweb/showterm?id=HP:0002997
